Phenotype: abnormal retina ganglion layer morphology
Species: Rattus norvegicus
Database: Rat Genome Database, Mammalian Phenotype annotations
Description: any structural anomaly of the innermost nuclear layer of the retina, which contains neurons that project axons through the optic nerve to the brain
Identifier: MP:0005241
Synonyms: abnormal retina GCL morphology; abnormal retinal ganglion cell layer; abnormal retinal ganglion layer morphology; abnormal retinal GCL morphology
Parent terms: is a abnormal retina neuronal layer morphology

Genes whose perturbation gives this phenotype (1):
- Cryba1 (crystallin, beta A1): PMID:15721615; PMID:26303524
